Organism: Homo sapiens
Source: MSigDB 2026.2.Hs, GO biological process

Members (20):
SIX2, SOX8, PKD1, SMO, GREM1, PKD2, SOX9, HES1, STAT1, LGR4, WT1, PAX8, LIF, LHX1, HES5, PAX2, KIF26B, SALL1, BMP4, GDNF

Gene set: GOBP_METANEPHRIC_NEPHRON_MORPHOGENESIS
metanephric nephron morphogenesis
Exact source: GO:0072273
